Gene set: tricarboxylic acid cycle (GO:0006099)
Species: Drosophila melanogaster
Database: FlyEnrichr library GO Biological Process GeneRIF
Set type: genes linked to the term through PubMed papers that mention both

Genes (10):
- 192347
- 5656949
- daw (dawdle)
- Dcr-2 (Dicer-2)
- hry (hairy)
- Indy (I'm not dead yet)
- mAcon1 (Mitochondrial aconitase 1)
- MED24 (Mediator complex subunit 24)
- Mpc1 (Mitochondrial pyruvate carrier)
- Scsalpha1 (Succinyl-coenzyme A synthetase alpha subunit 1)
